negative regulation of interleukin-32 production
Homo sapiens, Gene Ontology annotations

Any process that stops, prevents or reduces the frequency, rate or extent of interleukin-32 production.

Identifier: GO:0150190
Parent terms: is a negative regulation of cytokine production; is a regulation of interleukin-32 production
Regulates: negatively regulates interleukin-32 production
Aspect: biological process
Evidence codes: IDA direct assay

Genes annotated directly (1):
- MIR29B1 (microRNA 29b-1): involved in, IDA PMID:23729669
